Disease: ulcerative colitis
Species: Saccharomyces cerevisiae S288C
Database: Alliance of Genome Resources disease annotations
Description: A colitis that is predominantly confined to the mucosa located in colon and includes characteristic ulcers, or open sores.
Identifier: DOID:8577
Synonyms: colitis gravis; Idiopathic Proctocolitis; inflammatory bowel disease, ulcerative colitis type
Parent terms: is a autoimmune disease of gastrointestinal tract; is a colitis; is a primary immunodeficiency disease
Evidence codes: IEA electronic annotation; ISS sequence or structural similarity

Associated genes (15):
- PHO8 (alkaline phosphatase PHO8): marker via orthology, IEA based on ALPI (Hsa)
- SMF3 (putative divalent metal ion transporter SMF3): implicated via orthology, IEA based on SLC11A1 (Hsa)
- STE6 (ATP-binding cassette a-factor transporter STE6): implicated via orthology, IEA based on ABCB1 (Hsa)
- SSE1 (adenyl-nucleotide exchange factor SSE1): marker via orthology, IEA based on HSPA4 (Hsa)
- RHO1 (Rho family GTPase RHO1): implicated, ISS based on RAC1 (Hsa) PMID:28542158
- SMF2 (divalent metal ion transporter SMF2): implicated via orthology, IEA based on SLC11A1 (Hsa)
- AQY3 (Aqy3p): marker via orthology, IEA based on AQP7 (Hsa)
- SSE2 (adenyl-nucleotide exchange factor SSE2): marker via orthology, IEA based on HSPA4 (Hsa)
- FRE8 (putative ferric-chelate reductase): marker via orthology, IEA based on DUOX2 (Hsa)
- AIM14 (putative metalloreductase): marker via orthology, IEA based on DUOX2 (Hsa)
- GTT2 (glutathione transferase GTT2): implicated via orthology, IEA based on GSTT1 (Hsa)
- FRE5 (putative ferric-chelate reductase): marker via orthology, IEA based on DUOX2 (Hsa)
- NMA111 (Nma111p): marker via orthology, IEA based on HTRA1 (Hsa)
- FPS1 (Fps1p): marker via orthology, IEA based on AQP7 (Hsa)
- SMF1 (divalent metal ion transporter SMF1): implicated via orthology, IEA based on SLC11A1 (Hsa)
